# blood cell

Organism: Danio rerio
Source: Alliance of Genome Resources curated wild-type expression
Aspect: zebrafish anatomy

A cell found predominately in the blood.

Genes expressed here (52):
- ppox (protoporphyrinogen oxidase): (Pharyngula:Prim-5, RNA in situ) PMID:17364814
- snx3 (sorting nexin 3): (Pharyngula:Prim-5, RNA in situ) PMID:23072875
- bco2l (beta-carotene 15, 15-dioxygenase 2, like): (Larval:Protruding-mouth, RT-PCR) PMID:22764054; (Hatching:Long-pec, RT-PCR) PMID:22764054
- hbba1 (hemoglobin, beta adult 1): (Larval:Days 14-20, RT-PCR) PMID:31539803
- tmem88a (transmembrane protein 88 a): (Pharyngula:Prim-5, RNA in situ) PMID:23072875
- hbae3 (hemoglobin alpha embryonic-3): (Larval:Days 14-20, RT-PCR) PMID:31539803
- krcp (kelch repeat-containing protein): (Pharyngula:Prim-25, RNA in situ) PMID:18243489
- pfn1 (profilin 1): (Larval:Day 4, RNA in situ) PMID:30165106; (Larval:Protruding-mouth, RNA in situ) PMID:30165106
- tfr1a (transferrin receptor 1a): (Larval:Days 14-20, RT-PCR) PMID:31539803
- glipr2 (GLI pathogenesis related 2): (Pharyngula:Prim-5, RNA in situ) PMID:23072875
- ctps1b (CTP synthase 1b): (Pharyngula:Prim-5, RNA in situ) PMID:23072875
- acer2 (alkaline ceramidase 2): (Pharyngula:Prim-5, RNA in situ) PMID:23072875
- unc119a1 (unc-119 lipid binding chaperone a1): (Pharyngula:Prim-5, RNA in situ) PMID:23072875
- tgfb1b (transforming growth factor, beta 1b): (Pharyngula:Prim-5, RNA in situ) PMID:23072875
- tfr1b (transferrin receptor 1b): (Larval:Days 14-20, RT-PCR) PMID:31539803
- slc25a37 (solute carrier family 25 member 37): (Larval:Days 14-20, RT-PCR) PMID:31539803
- eif4e1b (eukaryotic translation initiation factor 4E family member 1B): (Pharyngula:Prim-25, RNA in situ) PMID:10653355
- kdrl (kinase insert domain receptor like): (Pharyngula:Prim-5, RNA in situ) PMID:21550419
- tmem205 (transmembrane protein 205): (Pharyngula:Prim-5, RNA in situ) PMID:23072875
- uros (uroporphyrinogen III synthase): (Pharyngula:Prim-5, RNA in situ) PMID:17364814
- cahz (carbonic anhydrase): (Hatching:Long-pec, RNA in situ) PMID:23565095
- mtfr1 (mitochondrial fission regulator 1): (Larval:Days 14-20, RT-PCR) PMID:31539803
- wdhd1 (WD repeat and HMG-box DNA binding protein 1): (Pharyngula:Prim-25, RNA in situ) PMID:38850245
- aqp1a.1 (aquaporin 1 (Colton blood group) a, tandem duplicate 1): (Larval:Protruding-mouth, RNA in situ) PMID:20739606
- sgk2a (serum/glucocorticoid regulated kinase 2a): (Pharyngula:Prim-5, RNA in situ) PMID:23072875
- tal1 (T-cell acute lymphocytic leukemia 1): (Pharyngula:Prim-15, RNA in situ) PMID:35276066; (Pharyngula:Prim-25, RNA in situ) PMID:35276066; 3 more
- slc43a3a (solute carrier family 43 member 3a): (Pharyngula:Prim-5, RNA in situ) PMID:23072875
- hbae1.1 (hemoglobin, alpha embryonic 1.1): (Pharyngula:Prim-5, RNA in situ) PMID:21550419; (Larval:Days 14-20, RT-PCR) PMID:31539803
- dipk2b (divergent protein kinase domain 2B): (Pharyngula:Prim-5, RNA in situ) PMID:23072875
- arl4aa (ARF like GTPase 4Aa): (Pharyngula:Prim-5, RNA in situ) PMID:23072875
- prcp (prolylcarboxypeptidase (angiotensinase C)): (Pharyngula:Prim-5, RNA in situ) PMID:23072875
- runx1 (RUNX family transcription factor 1): (Adult, RNA in situ) PMID:18927441; (Juvenile:Days 30-44, RNA in situ) PMID:18927441
- hbaa1 (hemoglobin, alpha adult 1): (Larval:Days 14-20, RT-PCR) PMID:31539803
- slc29a1b (solute carrier family 29 member 1b): (Pharyngula:Prim-5, RNA in situ) PMID:23072875
- hbbe1.1 (hemoglobin beta embryonic-1.1): (Pharyngula:Prim-25, RNA in situ) PMID:25281506; (Larval:Days 14-20, RT-PCR) PMID:31539803
- glcci1a (glucocorticoid induced 1a): (Pharyngula:Prim-25, RNA in situ) PMID:18243489
- hbbe3 (hemoglobin beta embryonic-3): (Larval:Days 14-20, RT-PCR) PMID:31539803
- trim2a (tripartite motif containing 2a): (Pharyngula:Prim-5, RNA in situ) PMID:23072875
- myb (MYB proto-oncogene, transcription factor): (Pharyngula:Prim-25, RNA in situ) PMID:17934068
- her4.2 (hairy-related 4, tandem duplicate 2): (Pharyngula:Prim-5, RNA in situ)
- tfr2 (transferrin receptor 2): (Larval:Days 14-20, RT-PCR) PMID:31539803
- acp5a (acid phosphatase 5, tartrate resistant a): (Larval:Day 4, protein function) PMID:24567948; (Larval:Protruding-mouth, protein function) PMID:24567948
- reps2 (RALBP1 associated Eps domain containing 2): (Pharyngula:Prim-5, RNA in situ) PMID:23072875
- ccl25b (C-C motif chemokine ligand 25b): (Adult, RNA in situ) PMID:22842207
- smchd1 (structural maintenance of chromosomes flexible hinge domain containing 1): (Pharyngula:Prim-25, RNA in situ) PMID:18243489
- gata1a (GATA binding protein 1a): (Pharyngula:Prim-25, RNA in situ) PMID:25281506; (Pharyngula:Prim-5, RNA in situ) PMID:21550419; 1 more
- fosab (Fos proto-oncogene, AP-1 transcription factor subunit b): (Larval:Day 5, RNA in situ) PMID:23929528
- hdr (hematopoietic death receptor): (Pharyngula:Prim-5, RNA in situ) PMID:10934476
- inka1b (inka box actin regulator 1b): (Pharyngula:Prim-5, RNA in situ) PMID:23072875
- mpx (myeloid-specific peroxidase): (Larval:Protruding-mouth, RNA in situ) PMID:23599728
- mtfr2 (mitochondrial fission regulator 2): (Larval:Days 14-20, RT-PCR) PMID:31539803
- plac8l1 (PLAC8 like 1): (Pharyngula:Prim-5, RNA in situ) PMID:23072875

Further genes annotated to more specific terms (33):
- slc25a38a (solute carrier family 25 member 38a)
- fli1 (Fli-1 proto-oncogene, ETS transcription factor)
- ikzf1 (IKAROS family zinc finger 1 (Ikaros))
- piezo1 (piezo type mechanosensitive ion channel component 1 (Er blood group))
- jak2a (Janus kinase 2a)
- blvra (biliverdin reductase A)
- slc25a39 (solute carrier family 25 member 39)
- gypc (glycophorin C (Gerbich blood group))
- vegfc (vascular endothelial growth factor c)
- zfpm1 (zinc finger protein, FOG family member 1)
- f2rl1.1 (F2R like trypsin receptor 1, tandem duplicate 1)
- f2r2.2 (coagulation fac2tor II thrombin receptor 2)
- wasa (WASP actin nucleation promoting factor a)
- f2r (coagulation factor II thrombin receptor)
- mpl (MPL proto-oncogene, thrombopoietin receptor)
- p2ry12 (purinergic receptor P2Y12)
- blvrb (biliverdin reductase B)
- ncoa4 (nuclear receptor coactivator 4)
- epor (erythropoietin receptor)
- wasb (WASP actin nucleation promoting factor b)
- slc4a1a (solute carrier family 4 member 1a (Diego blood group))
- alas2 (5'-aminolevulinate synthase 2)
- hbbe2 (hemoglobin beta embryonic-2)
- xgb (x globin)
- f2rl1.2 (F2R like trypsin receptor 1, tandem duplicate 2)
- epb41b (erythrocyte membrane protein band 4.1b)
- mir144 (microRNA 144)
- gpr34l (G protein-coupled receptor 34 like)
- apoeb (apolipoprotein Eb)
- hif1ab (hypoxia inducible factor 1 subunit alpha b)
- tspo (translocator protein)
- vwf (von Willebrand factor)
- itga2b (integrin subunit alpha 2b)

Identifier: ZFA:0009044
Synonyms: blood cells
Parent terms: is a hematopoietic cell; part of blood
Child terms with annotated genes: nucleate erythrocyte (34); thrombocyte (12)
